Organism: Homo sapiens
Source: Enrichr library Virus-Host PPI P-HIPSTer 2020
Set type: human proteins that interact, or are predicted to interact, with a virus or viral protein
Resource: http://phipster.org/

Genes (33):
APP, ARHGEF4, ARRB2, B2M, BAG3, BRCA1, CD8A, CTNNB1, CUL1, CUL3, DUT, EGFR, ELAVL1, EP300, ERVK-9, ESR1, FN1, GRB2, HLA-DMA, ITGA4, KIR3DS1, LILRB1, LILRB2, NPM1, PSMD4,
SQSTM1, SRC, STAT1, STAT3, SUMO2, TP53, UBC, VCAM1

Gene list: Papiine alphaherpesvirus 2 deoxyuridine triphosphatase (gene: UL50)
